# enamel mineralization

Organism: Mus musculus
Source: Gene Ontology annotations
Aspect: biological process
Evidence codes: IBA biological aspect of ancestor; IDA direct assay; IEA electronic annotation; IGI genetic interaction; IMP mutant phenotype; ISO sequence orthology; ISS sequence or structural similarity

The process in which calcium salts, mainly carbonated hydroxyapatite, are deposited in tooth enamel.

Genes annotated directly (18):
- Adgrf2 (adhesion G protein-coupled receptor F2): acts upstream of or within, IMP PMID:36929047
- Amelx (amelogenin, X-linked): involved in, IDA (occurs in ameloblast; part of amelogenesis) PMID:26403673; IBA; IEA
- Amtn (amelotin): acts upstream of or within, IGI with Klk4 PMID:26620968; IMP PMID:26620968
- Cftr (CF transmembrane conductance regulator): involved in, ISO
- Cnnm4 (cyclin M4): acts upstream of or within, IMP PMID:24339795
- Fam20a (FAM20A, golgi associated secretory pathway pseudokinase): acts upstream of or within, IMP PMID:22732358 | involved in, IBA; IEA; ISO
- Fam20c (FAM20C, golgi associated secretory pathway kinase): acts upstream of or within, IMP PMID:22732358 | involved in, IBA
- Foxo1 (forkhead box O1): involved in, IEA
- Itgb6 (integrin beta 6): acts upstream of or within, IMP PMID:23264742
- Klk4 (kallikrein related-peptidase 4 (prostase, enamel matrix, prostate)): acts upstream of or within, IGI with Amtn PMID:26620968; IMP PMID:26620968
- Msx2 (msh homeobox 2): acts upstream of or within, IMP (occurs in lower jaw tooth) PMID:10742104; IMP (occurs in upper jaw tooth) PMID:10742104
- Nectin1 (nectin cell adhesion molecule 1): acts upstream of or within, IMP PMID:18703497
- Ppara (peroxisome proliferator activated receptor alpha): acts upstream of or within, IMP PMID:19320717
- Rogdi (rogdi homolog): acts upstream of or within, IMP PMID:38172607
- Stim1 (stromal interaction molecule 1): involved in, ISS; ISO
- Tbx1 (T-box 1): acts upstream of or within, IMP (occurs in lower jaw incisor) PMID:19233155; IMP (occurs in upper jaw incisor) PMID:19233155
- Tcirg1 (T cell, immune regulator 1, ATPase, H+ transporting, lysosomal V0 protein A3): acts upstream of or within, IMP PMID:23174213
- Wdr72 (WD repeat domain 72): acts upstream of or within, IMP PMID:25008349; IMP PMID:26247047

Identifier: GO:0070166
Parent terms: is a tooth mineralization; part of amelogenesis
